microRNA set: GO0000784 nuclear chromosome telomeric region
Species: Homo sapiens
Database: miEAA, miRWalk GO mature

microRNAs (47):
hsa-let-7b-5p, hsa-let-7e-5p, hsa-miR-100-5p, hsa-miR-103a-3p, hsa-miR-106b-3p, hsa-miR-106b-5p, hsa-miR-122-5p, hsa-miR-132-3p, hsa-miR-15a-5p, hsa-miR-15b-5p, hsa-miR-16-5p, hsa-miR-181d-5p, hsa-miR-192-5p, hsa-miR-20a-5p, hsa-miR-21-5p, hsa-miR-215-5p, hsa-miR-221-3p, hsa-miR-25-3p, hsa-miR-26a-5p, hsa-miR-26b-5p, hsa-miR-27a-3p, hsa-miR-296-3p, hsa-miR-29c-3p, hsa-miR-30e-5p, hsa-miR-31-3p,
hsa-miR-32-5p, hsa-miR-324-3p, hsa-miR-324-5p, hsa-miR-331-3p, hsa-miR-335-5p, hsa-miR-340-5p, hsa-miR-3615, hsa-miR-421, hsa-miR-454-5p, hsa-miR-484, hsa-miR-590-3p, hsa-miR-615-3p, hsa-miR-652-3p, hsa-miR-7-1-3p, hsa-miR-7-5p, hsa-miR-744-5p, hsa-miR-769-5p, hsa-miR-92a-3p, hsa-miR-92b-3p, hsa-miR-93-3p, hsa-miR-93-5p, hsa-miR-99a-5p
